microRNA set: dATP catabolic process (GO:0046061)
Species: Homo sapiens
Database: miEAA, GO Annotations indirect mature

microRNAs (25):
- hsa-miR-7110-3p
- hsa-miR-4667-3p
- hsa-miR-3667-3p
- hsa-miR-30a-5p
- hsa-miR-192-5p
- hsa-miR-6778-3p
- hsa-miR-4722-3p
- hsa-miR-1470
- hsa-miR-181a-5p
- hsa-miR-6873-3p
- hsa-miR-155-5p
- hsa-miR-642a-5p
- hsa-miR-130b-5p
- hsa-miR-498-5p
- hsa-miR-6868-3p
- hsa-miR-215-5p
- hsa-miR-4740-3p
- hsa-miR-627-3p
- hsa-miR-4279
- hsa-miR-3124-3p
- hsa-miR-6817-3p
- hsa-miR-1976
- hsa-miR-6747-3p
- hsa-miR-6727-3p
- hsa-miR-6734-3p
